microRNA set: negative regulation of T cell migration (GO:2000405)
Species: Homo sapiens
Database: miEAA, GO Annotations indirect mature

microRNAs (57):
hsa-miR-124-3p, hsa-miR-4728-5p, hsa-miR-3187-5p, hsa-miR-6883-5p, hsa-miR-1260b, hsa-miR-6778-3p, hsa-miR-654-3p, hsa-miR-6817-3p, hsa-miR-532-3p, hsa-miR-4659a-3p, hsa-miR-4437, hsa-miR-587, hsa-miR-149-3p, hsa-miR-1224-3p, hsa-miR-3616-5p, hsa-miR-374a-5p, hsa-miR-1285-3p, hsa-miR-6884-3p, hsa-miR-6805-3p, hsa-miR-6749-3p, hsa-miR-378g, hsa-miR-4314, hsa-miR-4674, hsa-miR-6830-3p, hsa-miR-5189-5p,
hsa-miR-511-5p, hsa-miR-130b-5p, hsa-miR-1249-5p, hsa-miR-6819-3p, hsa-miR-4768-5p, hsa-miR-6875-3p, hsa-miR-4659b-3p, hsa-miR-1260a, hsa-miR-6797-5p, hsa-miR-6885-3p, hsa-miR-6873-3p, hsa-miR-1178-5p, hsa-miR-6860, hsa-miR-612, hsa-miR-5583-3p, hsa-miR-630, hsa-miR-4517, hsa-miR-6785-5p, hsa-miR-6825-5p, hsa-miR-942-5p, hsa-miR-6515-5p, hsa-miR-6833-3p, hsa-miR-4486, hsa-miR-3679-3p, hsa-miR-4635,
hsa-miR-6877-3p, hsa-miR-4753-3p, hsa-miR-7110-3p, hsa-miR-3121-5p, hsa-miR-5691, hsa-miR-573, hsa-miR-1264
